Organism: Bos taurus
Source: Gene Ontology annotations
Aspect: biological process
Evidence codes: IEA electronic annotation

Genes annotated directly (1):
- FOXE3 (forkhead box E3): involved in, IEA

GO term: ciliary body morphogenesis
The process in which the ciliary body generated and organized. The ciliary body is the circumferential tissue inside the eye composed of the ciliary muscle and ciliary processes.
Identifier: GO:0061073
Parent terms: is a anatomical structure morphogenesis; part of camera-type eye morphogenesis
